Organism: Mus musculus
Source: miEAA, NPInter precursor

microRNAs (3):
mmu-mir-214 mmu-mir-302a mmu-mir-224

microRNA set: NONMMUG020620
